Organism: Rattus norvegicus
Source: miEAA, GO Annotations indirect mature

microRNAs (1):
- rno-miR-29b-3p

microRNA set: DNA methylation-dependent heterochromatin formation (GO:0006346)
